Organism: Mus musculus
Source: TransmiR v3, literature

Repressed microRNAs (1):
- mmu-mir-21: PMID 22614019

Transcription factor: Grhl3 (grainyhead like transcription factor 3)
